# neuromuscular synaptic transmission

Organism: Danio rerio
Source: Gene Ontology annotations
Aspect: biological process
Evidence codes: IBA biological aspect of ancestor; IDA direct assay; IMP mutant phenotype

The process of synaptic transmission from a neuron to a muscle, across a synapse.

Genes annotated directly (4):
- cacna1ab (calcium voltage-gated channel subunit alpha1 Ab): acts upstream of or within, IMP PMID:22490555; IMP PMID:23616544
- chrna1 (cholinergic receptor nicotinic alpha 1 subunit): acts upstream of or within, IDA PMID:15128655 | involved in, IBA
- gaa (alpha glucosidase): acts upstream of or within, IMP PMID:33724918
- lrp4 (low density lipoprotein receptor-related protein 4): acts upstream of or within, IMP PMID:17918238

Genes annotated directly: involved in, IBA (5):
chata, chrna2b, chrna4a, si:ch211-176g13.8, slc5a7b

Further genes annotated to more specific terms (1):
chrnb4

Identifier: GO:0007274
Parent terms: is a chemical synaptic transmission
Child terms with annotated genes: synaptic transmission involved in micturition (1)
